# TMBIM4

Organism: Homo sapiens
Source: miEAA, miRTarBase mature

microRNAs (41):
- hsa-miR-6777-3p
- hsa-miR-4784
- hsa-miR-4749-3p
- hsa-miR-4646-5p
- hsa-miR-1253
- hsa-miR-204-3p
- hsa-miR-551b-5p
- hsa-miR-1246
- hsa-miR-224-3p
- hsa-miR-3141
- hsa-miR-4747-5p
- hsa-miR-5196-5p
- hsa-miR-4746-3p
- hsa-miR-6769a-3p
- hsa-miR-522-3p
- hsa-miR-1266-5p
- hsa-miR-6850-3p
- hsa-miR-6892-5p
- hsa-miR-4314
- hsa-miR-4518
- hsa-miR-4329
- hsa-miR-510-5p
- hsa-miR-1908-3p
- hsa-miR-4251
- hsa-miR-138-1-3p
- hsa-miR-6506-5p
- hsa-miR-6770-5p
- hsa-miR-1470
- hsa-miR-1298-3p
- hsa-miR-4689
- hsa-miR-330-3p
- hsa-miR-4691-3p
- hsa-miR-6887-3p
- hsa-miR-6858-5p
- hsa-miR-1225-3p
- hsa-miR-619-5p
- hsa-miR-4694-3p
- hsa-miR-3192-5p
- hsa-miR-6761-5p
- hsa-miR-6823-5p
- hsa-miR-3150b-3p
